# mitochondrial respiratory chain complex III assembly

Organism: Gallus gallus
Source: Gene Ontology annotations
Aspect: biological process
Evidence codes: IBA biological aspect of ancestor; IEA electronic annotation

The aggregation, arrangement and bonding together of a set of components to form the cytochrome bc(1) complex (also known as ubiquinol-cytochrome c reductase), in the mitochondrial inner membrane.

Genes annotated directly (7):
- UQCRFS1 (ubiquinol-cytochrome c reductase, Rieske iron-sulfur polypeptide 1): involved in, IEA
- TTC19 (tetratricopeptide repeat domain 19): involved in, IEA
- SLC25A33 (solute carrier family 25 member 33): involved in, IEA
- BCS1L (BCS1 homolog, ubiquinol-cytochrome c reductase complex chaperone): involved in, IBA; IEA
- LYRM7 (LYR motif containing 7): involved in, IEA; IBA
- UQCC2 (ubiquinol-cytochrome c reductase complex assembly factor 2): involved in, IBA
- C12orf73 (C12orf73 homolog): involved in, IEA; IBA

Identifier: GO:0034551
Synonyms: mitochondrial cytochrome bc(1) complex assembly
Parent terms: is a respiratory chain complex III assembly; is a mitochondrial respiratory chain complex assembly
